Organism: Mus musculus
Source: miEAA, miRBase Seed family mature

microRNAs (1):
- mmu-miR-7673-3p

microRNA set: UCCUUAC
